GO0051150 regulation of smooth muscle cell differentiation
Rattus norvegicus, miEAA, miRWalk GO mature

microRNAs (7):
- rno-miR-145-5p
- rno-miR-200a-3p
- rno-miR-200b-3p
- rno-miR-200c-3p
- rno-miR-429
- rno-miR-494-3p
- rno-miR-9a-5p
